Cdk/Crk Inhibitor
Homo sapiens, DSigDB

Evidence: kinase inhibitor profiling, RBC panel

Targets (4):
- CDK1 (cyclin dependent kinase 1): 7.71% of control activity at 0.5uM; -1.2% of control activity at 0.5uM
- CDK2 (cyclin dependent kinase 2): 1.96% of control activity at 0.5uM; 8.6% of control activity at 0.5uM
- CDK3 (cyclin dependent kinase 3): 6.14% of control activity at 0.5uM
- CDK5 (cyclin dependent kinase 5): 9.64% of control activity at 0.5uM; 2.54% of control activity at 0.5uM
